EXOC3L1 (Homo sapiens): relations recorded in curated interaction databases

EXOC3L1 interacts with ACTA2 (BioGRID) [PMID 33961781]; ACTBL2 (BioGRID) [PMID 33961781]; ARL14 (IntAct/BioGRID) [PMID 32296183]; CEACAM6 (IntAct/BioGRID) [PMID 32296183]; EXOC1 (BioGRID) [PMID 33961781]; EXOC2 (BioGRID) [PMID 33961781]; EXOC4 (BioGRID) [PMID 33961781]; EXOC5 (BioGRID) [PMID 33961781]; EXOC7 (BioGRID) [PMID 33961781]; HGS (IntAct/BioGRID) [PMID 32296183]; KRT27 (IntAct/BioGRID) [PMID 32296183]; LDB2 (IntAct/BioGRID) [PMID 32296183]; MYOD1 (IntAct/BioGRID) [PMID 32296183]; SASS6 (BioGRID) [PMID 33961781]; TFIP11 (IntAct/BioGRID) [PMID 32296183].